Organism: Homo sapiens
Source: Harmonizome dataset Pathway Commons Protein-Protein Interactions
Set type: interacting protein
Association: protein-protein associations from low-throughput or high-throughput protein-protein interaction data
Measurement: association by data aggregation

Genes (55):
ACADM AGT APBA2 ATAD3B ATP6AP1 CALM1 CALML5 ECI2 EIF3C EIF3E FECH GPT2 HERC2 HNRNPU LEMD2 LRRC59 MAP7D1 MYO1A MYO1C N4BP3 NEURL4 NUCLEOLIN NUP153 PGAM5 PLEC
PLEKHA7 PLK1 POLDIP3 PSMD11 PSMD12 PSMD6 PSMD7 RAD17 REN RFC2 RFC3 RFC4 RGPD6 S100A7 SLC25A3 SUN2 SYTL4 TUBA1A TUBA1C TUBA3C TUBA3E UBC UCHL3 USP20 VAPA
VAPB VKORC1 VMA21 ZBTB16 ZNF770

Gene set: ATP6AP2
ATPase, H+ transporting, lysosomal accessory protein 2. This gene encodes a protein that is associated with adenosine triphosphatases (ATPases). Proton-translocating ATPases have fundamental roles in energy conservation, secondary active transport, acidification of intracellular compartments, and cellular pH homeostasis. There are three classes of ATPases- F, P, and V. The vacuolar (V-type) ATPases have a transmembrane proton-conducting sector and an extramembrane catalytic sector. The encoded protein has been found associated with the transmembrane sector of the V-type ATPases. [provided by RefSeq, Jul 2008] (NCBI Entrez Gene Database, 10159)
Link: http://www.ncbi.nlm.nih.gov/gene/10159
